brain ventricle
Mus musculus, Alliance of Genome Resources curated wild-type expression

Identifier: EMAPA:32674
Parent terms: part of future brain; part of brain; part of brain ventricle and choroid plexus
Child terms with annotated genes: 3rd ventricle (114); lateral ventricle (451); 4th ventricle (222); ventricle ependyma (73)
Aspect: anatomical structure
Further genes annotated only to more specific terms: 585

Genes expressed here (64):
- Lats2 (large tumor suppressor 2): (TS28, knock-in reporter)
- Pde1b (phosphodiesterase 1B, Ca2+-calmodulin dependent): (TS28, knock-in reporter)
- Sema5a (sema domain, seven thrombospondin repeats (type 1 and type 1-like), transmembrane domain (TM) and short cytoplasmic domain, (semaphorin) 5A): (TS28, knock-in reporter)
- Ppm1f (protein phosphatase 1F (PP2C domain containing)): (TS28, knock-in reporter)
- Lmbr1l (limb region 1 like): (TS28, knock-in reporter)
- Pdpn (podoplanin): (TS22, immunohistochemistry) PMID:25908104
- Timp2 (tissue inhibitor of metalloproteinase 2): (TS20, RNA in situ) PMID:9285822
- Msx2 (msh homeobox 2): (TS17, RNA in situ)
- Fzd1 (frizzled class receptor 1): (TS28, knock-in reporter)
- Clu (clusterin): (TS24, RNA in situ) PMID:18620027; (TS22, RNA in situ) PMID:18620027
- Mtmr2 (myotubularin related protein 2): (TS28, knock-in reporter)
- Ccdc39 (coiled-coil domain containing 39): (TS22, RNA in situ) PMID:29317443; (TS24, immunohistochemistry) PMID:29317443
- Fzd8 (frizzled class receptor 8): (TS28, knock-in reporter)
- Mrc1 (mannose receptor, C type 1): (TS20, immunohistochemistry) PMID:40934928
- Elmo3 (engulfment and cell motility 3): (TS28, RNA in situ) PMID:31521773
- Grm3 (glutamate receptor, metabotropic 3): (TS28, knock-in reporter)
- Adamts5 (ADAM metallopeptidase with thrombospondin type 1 motif 5): (TS28, knock-in reporter)
- Ppm1g (protein phosphatase 1G (formerly 2C), magnesium-dependent, gamma isoform): (TS28, knock-in reporter)
- Ephb4 (Eph receptor B4): (TS24, RNA in situ) PMID:7478528
- Adipor2 (adiponectin receptor 2): (TS28, knock-in reporter)
- Adgrb2 (adhesion G protein-coupled receptor B2): (TS28, knock-in reporter)
- Tasp1 (taspase, threonine aspartase 1): (TS17, RNA in situ) PMID:25664857
- Mtmr1 (myotubularin related protein 1): (TS28, knock-in reporter)
- Chst3 (carbohydrate sulfotransferase 3): (TS28, knock-in reporter)
- Adgre5 (adhesion G protein-coupled receptor E5): (TS28, knock-in reporter)
- Ackr4 (atypical chemokine receptor 4): (TS28, knock-in reporter)
- Tgfbr1 (transforming growth factor, beta receptor I): (TS28, knock-in reporter)
- Col2a1 (collagen, type II, alpha 1): (TS21, immunohistochemistry) PMID:9880238
- Esrra (estrogen related receptor, alpha): (TS28, knock-in reporter)
- Tead3 (TEA domain family member 3): (TS19, RNA in situ) PMID:9502435
- Rpl10 (ribosomal protein L10): (TS17, immunohistochemistry) PMID:10234813
- Phpt1 (phosphohistidine phosphatase 1): (TS28, immunohistochemistry) PMID:19396692
- Mapkapk2 (MAP kinase-activated protein kinase 2): (TS28, knock-in reporter)
- Mmp9 (matrix metallopeptidase 9): (TS21, RNA in situ) PMID:7493406
- Erap1 (endoplasmic reticulum aminopeptidase 1): (TS28, knock-in reporter)
- Ecrg4 (ECRG4 augurin precursor): (TS22, RNA in situ) PMID:21349154
- Atp8a1 (ATPase phospholipid transporting 8A1): (TS28, knock-in reporter)
- Slc40a1 (solute carrier family 40 (iron-regulated transporter), member 1): (TS28, knock-in reporter)
- Elmo2 (engulfment and cell motility 2): (TS28, RNA in situ) PMID:31521773
- Esrrg (estrogen-related receptor gamma): (TS28, knock-in reporter)
- Fzd10 (frizzled class receptor 10): (TS28, knock-in reporter)
- P2rx3 (purinergic receptor P2X, ligand-gated ion channel, 3): (TS15, immunohistochemistry) PMID:12351197
- Capn7 (calpain 7): (TS28, knock-in reporter)
- Slc6a9 (solute carrier family 6 (neurotransmitter transporter, glycine), member 9): (TS28, knock-in reporter)
- Mmp16 (matrix metallopeptidase 16): (TS28, knock-in reporter)
- Aif1 (allograft inflammatory factor 1): (TS20, immunohistochemistry) PMID:40934928
- Capn5 (calpain 5): (TS28, knock-in reporter)
- Gabbr1 (gamma-aminobutyric acid type B receptor subunit 1): (TS28, knock-in reporter)
- Ulk4 (unc-51-like kinase 4): (TS28, immunohistochemistry) PMID:24284070
- Serpinh1 (serine (or cysteine) peptidase inhibitor, clade H, member 1): (TS21, immunohistochemistry) PMID:9880238
- Ptch2 (patched 2): (TS28, knock-in reporter)
- Ptch1 (patched 1): (TS17, RNA in situ) PMID:11572986
- Foxj1 (forkhead box J1): (TS24, immunohistochemistry) PMID:29317443
- Gsk3b (glycogen synthase kinase 3 beta): (TS28, knock-in reporter)
- Frzb (frizzled-related protein): (TS28, knock-in reporter)
- Ptpro (protein tyrosine phosphatase receptor type O): (TS28, knock-in reporter)
- Uchl1 (ubiquitin carboxy-terminal hydrolase L1): (TS28, knock-in reporter)
- Abcg2 (ATP binding cassette subfamily G member 2 (Junior blood group)): (TS24, immunohistochemistry) PMID:14697368
- Grk5 (G protein-coupled receptor kinase 5): (TS28, knock-in reporter)
- Gpr37 (G protein-coupled receptor 37): (TS28, knock-in reporter)
- Scpep1 (serine carboxypeptidase 1): (TS15, immunohistochemistry) PMID:16461364
- Slc9a6 (solute carrier family 9 (sodium/hydrogen exchanger), member 6): (TS28, knock-in reporter)
- Celsr2 (cadherin, EGF LAG seven-pass G-type receptor 2): (TS28, knock-in reporter)
- Slc22a12 (solute carrier family 22 (organic anion/cation transporter), member 12): (TS28, knock-in reporter)
